Gene set: HEL
Species: Homo sapiens
Database: Harmonizome dataset Klijn et al., Nat. Biotechnol., 2015 Cell Line Gene Expression Profiles
Description: Human erythroleukemia, established from the peripheral blood of a 30-year-old man with erythroleukemia (AML M6) in relapse (after treatment for Hodgkin's disease) in 1980; cells were described to be capable of spontaneous and induced globin synthesis. (BRENDA Tissue and Enzyme Source Ontology, BTO_0000565)
Set type: cell line
Association: gene-cell line associations by differential expression of gene across cell lines
Measurement: gene expression by RNA-seq

High expression (1640):
ITGA2B, RAB6B, ACSBG2, DKC1, GAB3, ESAM, LPAR5, MPL, ABCC4, LTC4S, CATSPERD, VBP1, MEX3B, SAMD14, F8, LAT, MPP1, SMARCAL1, DNAJC6, GATA2, BRCC3, LOC100506321, KSR1, ZPR1, NOL4L,
ZBTB11, PSIP1, PSTPIP2, ZNF175, HAUS6, ARL6IP4, ZFAND2B, TMEM91, RAB27B, C2CD2L, GART, SLC37A1, ZBTB11-AS1, FHL3, UROS, SMARCA2, ICAM5, CNTLN, FYRD1, LAPTM5, EMID1, NHEJ1, INPP5B, RNF214, AMPD2,
MAX, ZNF768, RRN3, VASP, RUNX1, SNHG12, ZBTB48, TWF2, PRMT2IP, RASGRP4, COMMD7, PLCH1, DIAPH1, KCTD15, CHRNE, STXBP5, LINC01140, RCL1, AMHR2, BRD10, CTSW, TRIM8, MTHFD2, ZFAND3, CCT8,
CRYZL1, RPS6, YOD1, HINFP, MAP4K2, RNF41, TOPORS, C1orf174, MTCP1, TTC39B, HYAL3, MTFR1L, FOXN2, CYB5R4, DMTN, MIR4687, U2AF1, PPM1M, LOC100128416, ARRB1, EPS15, PYCR2, VPS26C, ZFPM1, DFFB,
C17orf107, ZNF333, CARD8-AS1, RASSF1, PLCXD1, LOC100130691, SLX9, NFATC3, RHCE, NFE2, ARHGAP4, LTN1, JAK2, GP1BA, LOC646471, CTR9, MPIG6B, DEPDC4, AK3, SUFU, SLC45A3, ARRB2, TBPL1, ADCY10, NLK,
MIR4701, NUTM2A-AS1, ZNF846, CARD9, HOXB9, TMEM217, KDM4A, SRSF4, SLA2, ARHGEF6, LOC401127, STK40, ADCY6, STXBP5-AS1, EIF2S2, PKN1, CFAP210, TBKBP1, ZNF202, SNAP23, ALOX12, RILP, ZC3H8, ATP6V0A2, LINC01023,
QTMAN, AKAP19, PLCB2, PAM16, H1-0, CDKN2D, RBM39, PHACTR4, UCN, PDE6G, TGFB1, ACAD8, TXLNA, SOS1, EI24, RNF44, KDM4A-AS1, ADCY7, LDLRAD4, ESYT1, YARS1, HCST, MACO1, ZNF426, CARD8,
RGS14, BCL6B, CCDC88B, SNORD58B, SCYL2, STAT5A, SLC39A3, CCDC30, CMC4, FRRS1, HERC2P10, SNORA56, PPP3R1, SH3BP1, CPPED1, SPATC1L, CLCN4, ZNF792, SUPT20H, LYL1, ULK3, HMGN1, NAA10, GCOM1, AGER,
MYLK3, KRI1, LOC653712, LINC00662, ZBTB44, CNOT10, RIC1, MAN2A2, MIR423, SYNGAP1, KLHDC8B, EIF4EBP1, NISCH, ANKMY1, FAF1, TFR2, FBXL12, ZNF451, ZNF496, MTSS1, PROSER2-AS1, FBRS, PTGDR2, PUM3, USP24,
RELT, CNST, CITED2, PCBP1-AS1, PPIF, NT5M, TZMP1, ZMAT5, SLC4A5, EXOSC8, TRAPPC10, MCM3AP-AS1, ZNF740, DYRK1A, INKA1, MIR4737, SH3BGRL3, HERC2P2, PIM1, MED8, FUNDC2, STXBP2, HEMK2, CAMK1, PSMG1,
MORC3, UBASH3B, UBR4, SH3BP2, MUTYH, N4BP2L1, TFAP2E, INTS6-AS1, GATD3, RAVER1, STAR, STAB1, GPSM3, SNHG8, DNM3, NAA80, RHOG, MAST4, ACTR8, VSIR, PRPF38B, RPS27, PITPNM2, CZIB, GMPR,
PIK3CB, RPS6KA1, NDUFV3, LOC644794, CHAC1, FAM193A, ZNF385A, LDB1, CHFR, RAVER2, SUGT1P3, UBA7, CCNDBP1, SPTLC2, ERMAP, SIGLEC10, COLGALT2, GRPEL2, PDE4A, OSCAR, SRPRA, ANK1, NPRL2, HHEX, MIR4442,
STAT5B, ZDHHC21, ZMYM5, MAPKAPK3, NEO1, SPIN4, CFAP45, CLHC1, RINL, PPP1R8, NMI, STIM1, RAB37, HERC2P9, INAFM2, RRP1, RPS10P7, GP6, GMEB1, CCND3, SLC25A37, IQSEC2, ZMYM4, NBEAL2, FXN,
FER1L5, ROBO3, TUBB1, RAP1B, SCAP, WASF2, TRPC4AP, ARL15, LOC439994, CCDC7, SERP1, UNC13D, RFESD, MCM3AP, NCOA1, PCDH12, GDPD1, CPNE1, PTPN7, C12orf57, SCAF4, ATXN7L3, CISH, MED12L, RPF1,
INO80C, RGS9BP, NFYC, KCNIP2-AS1, WARS1, ATG4D, ELF1, CRPPA, HLCS, ATP6AP1L, OGFOD2, RARA, LAMB2P1, SLC18A2, L2HGDH, ZDHHC14, ZBTB49, PDZD8, P2RY11, RASSF5, PRKACB, MIIP, ACSM3, SENP6, SHANK3,
FUT1, KCNIP2, TYK2, CAPN11, MYLK4, S100PBP, TMCC1-DT, LOC100506606, MED18, DYRK4, BACH1, ZGLP1, PLA2G6, SNHG11, SLC11A1, ZSCAN32, DLX1, HYOU1, USP33, C1orf50, PEAR1, SESN2, GTPBP8, CA13, DNAAF3,
SH2D2A, GTF2B, TNK2-AS1, PRSS36, NFKBIL1, PTP4A2, SPACDR, BLOC1S4, DDX6, USP48, IKZF4, PLAGL2, ANKAR, NPIPA5, BBC3, SCAF8, PTPN6, DUSP19, RAD52, ZNF362, PIKFYVE, PARS2, RENBP, TLE3, HPS1,
ZRANB2-AS1, LATS1, SIPA1, PSAT1, VPS11, UBE2M, GRIK5, TBXAS1, TTC7B, PCCB, KLRG1, LAPTM4B, HSF1, SH3GLB1, MFNG, ZNF787, FAM228B, GSS, PAN3-AS1, MCRIP2, RELL2, MLLT3, ORAI1, ATP5PO, DNAJC17,
MLLT10, SDE2, TADA3, FRG1, MIR3618, APOL4, SMIM11, OSBPL6, ZNF721, PPAN-P2RY11, SNHG5, LOC100507656, MKNK1-AS1, HLTF, TBC1D10C, PTAFR, PRPSAP1, PIGP, SCARF1, ZNRF1, PRRC2A, BRWD1, MBD6, PAQR7, TPST2,
THYN1, LSM10, NSUN4, CAAP1, KANSL3, STON2, SON, SMARCC2, SUSD1, ST3GAL3, PROSER1, LCA5, CDKN2AIP, ASIP, ARHGEF2, FES, ARHGAP9, LOC100506548, BRAP, PTGS1, FBXO9, LARP1, STAM, TFDP2, YRDC,
PCTP, PCNT, PCNP, MIER1, ATP13A2, LHPP, ANKRD27, CTNNBL1, FCER1G, NHLRC4, MACROH2A1, PLGRKT, RANBP6, ACTR2, CTDSP2, TRAPPC11, DENND4B, WAC, AK2, HEATR6, MTHFR, TBC1D22B, ARCN1, STK10, GSEC,
MKRN2, WIPF1, RNF166, C2orf92, ZNF296, ATXN2L, NLRX1, LOC100506674, JAK3, WBP1L, WHAMMP3, STARD7-AS1, SNORD95, NFATC4, SNAPC2, CHCHD4, TMEM39B, DMAC1, SOS1-IT1, DEF6, KCNN1, ZNF419, SLC7A1, RPL28, LRRC47,
ZNF710, PAOX, KCNK6, DIP2A, FNIP1, PER3, CASS4, SLC19A1, XPOT, GPN2, ZNF25, ANGPTL6, LDLRAD3, RPUSD4, EIF3G, KALRN, ABCD1, TCEA1, RPA2, RIPOR3, HSPA13, EML2-AS1, SEPSECS, TDRD3, FDX2,
CCDC106, MIR4685, TMEM164, ZNF575, ZSCAN29, MATN1, GRK6, NFYC-AS1, ZBTB12, LOC100506844, PPP1R12A, LRRC41, NPIPA1, PARD3B, SLC22A20P, TTLL3, E2F6, RGS16, APOBR, UBIAD1, WASH2P, RNF220, TNFAIP8L2-SCNM1, TGIF2, ATXN7L2,
RNF146, POLR3C, LYN, R3HDM4, LOC283788, NDEL1, KIF21B, LINC00471, ZNF691, FAM78A, FAR2, ZNF574, DOK1, CCDC71, CCDC171, TTLL13, PABPC1, SNORD104, PPIL3, TECTA, RNF130, ALAS1, FERMT3, KIAA1586, NFRKB,
YAF2, NUDT4B, SSBP3, GNAI2, EVA1B, WHAMMP1, MYO1F, IFNAR2, SLC13A3, HDDC3, LRRC8D, FAM117A, JUND, UROD, CTDSP1, DENND4A, CDC37L1, ARMH1, IDH3G, NRXN2, TAOK3, DR1, BAHD1, ZNF628, ZNF562,
ELF4, PPAN, KDM6B, CD4, LOC100507258, GPBP1L1, MIP, LIMS1, CFP, USP20, SLC1A5, SVBP, PKD1P1, SNHG1, NLRC3, YBX3, METAP1D, DRAM2, LOC646214, WASF1, SNRK, NRGN, ABHD2, ZBTB40, NPIPA3,
MED12, RPLP1, R3HDM2, TAB2, KATNB1, GLRX2, DUSP28, PAG1, FEZ1, AUNIP, ZMYND10, MYBPC3, LRRC75A, IRAK4, MLST8, MMRN2, EGFL7, ITIH4, TTN, HMBS, ABHD16A, VPS28, ZNF644, PHOX2A, FBXL20,
PLAG1, RGS19, CHD5, TRA2B, HERC1, ANGPT2, C2orf42, LEPR, EPC2, RFX3, KBTBD3, ACOT11, PTP4A3, UTP11, TLN1, ANKZF1, ZNF593, CRBN, SCNM1, RAB24, PGBD4, EIF1, NOP53, LTV1, RPUSD3,
NUDT4, RCHY1, TUBE1, RSRP1, RAB3IL1, RILPL2, SIAH2, CD82, CRTC3, COL2A1, NPIPA2, SLC35E2A, ALKBH7, ARID3B, CABP7, LOC100507462, RIN3, DYM, LINC00999, LARS1, PTENP1, CCNL2, ZNF34, SERBP1, MRPL4,
CCDC28A, ZZZ3, VPS26B, RPS25, ANKRD13C-DT, GET1, ITGB2, AARS1, DOCK11, RAB4B, PRH1, POGLUT1, CSRNP1, PLK3, TOP1MT, SRSF11, PHF12, BTF3L4, TOB2P1, MSANTD4, LOC100506713, NSMAF, ETS2, DNM2, MDM4,
ZMYM6, ACAP1, MIR943, WDTC1, TBP, BGLAP, LIMD2, MARK4, ZBTB39, SDSL, PWP2, ERMP1, MYO15B, PHF20, FAM151A, LRRC8B, ZC3H10, MYO1G, SHOX2, HACE1, EPCIP-AS1, EIF3J, FGFR3, PNPLA6, GHDC,
ARMC8, RPL5, ITSN2, LOC285074, CLASP1, ZNF207, TOP2B, EPOR, POLR3B, FBXO42, PLAGL1, STAC3, GTPBP2, NIPSNAP3B, FPGT, SHMT2, ZNHIT6, PICALM, RPL4, HDAC5, CBR4, RPL17, MRAP, TLCD5, GLUL,
TRAF3IP2-AS1, POLR2M, ITPR1, URB1, WDR48, CHD2, RWDD2B, KLHDC1, NUP43, TMEM222, NCKAP5L, SF1, DLX2, BRPF1, MIR3610, TMA16, ARHGEF1, MIR939, MIDEAS, SPATA9, PPP1R9B, DNMT3B, ALDH8A1, PCP2, ZBED3-AS1,
PHYKPL, SRRM1, VASH1, MADD, C15orf61, LOC100132356, ATP7B, RAPGEF2, ATP2A3, LOC100131564, LEPROTL1, IDI2, NBAS, HP11026, PPP4R3B, RPS6KC1, HP1BP3, HACD1, SRSF8, STIMATE-MUSTN1, DNAJC12, FAM229A, MAP2K5, MIR630, TMEM44,
SEMA7A, CDH26, EEF1AKMT3, FOXRED1, ANKRD46, XKR8, CATIP, KDM4C, B3GNT2, MKNK1, ABCB9, KEAP1, RPL37A, FAM24B-CUZD1, TFCP2L1, MARS1, GRB10, ZNRF2P2, RTCA-AS1, TAF8, ACSF2, APH1B, MOB3C, ZMYM2, TXNL1,
ZFAND6, CSK, LINC01530, PPM1N, FBXO41, UBE2G2, CCDC62, STRIP1, ACRBP, CXCR5, CEP19, RPL30, TPTE2P5, CCDC174, ZNF286B, APLF, CLSTN3, FBXL13, POPDC2, FPGT-TNNI3K, STAT3, SIK3, CCDC28B, SYNJ1, ZNF197,
MINPP1, RTN3, LOC400099, FRAT1, EEFSEC, FCHSD1, DUSP7, ELMOD3, FAH, PRR13, SLC12A6, UCHL5, MATK, DDIT4, CFAP97, SKI, PCYOX1L, ASH2L, ZNF773, LOC100506014, PRH1-PRR4, DNAJC28, EPB41L4A-AS1, CEP85, TRIM17,
INAFM1, CLPP, WNK1, RPL18, ARPC4-TTLL3, GNG5, SLC35E2B, STIMATE, TIPRL, OGG1, TIMM44, ADCY4, RPS8, PFKL, ZMIZ1, ZSCAN9, GAS5-AS1, ZFR, KCNH2, ZNF592, CLASRP, PROCA1, RTCA, TADA2A, GPR146,
CLPX, IRF5, ASB7, UBE2L6, CCS, MYB, ZNF2, PIP4K2A, WBP2, NPRL3, TMEM218, SEMA6C, NCOA6, DCP1B, TRMT10B, DNAJC18, AKAP17A, MAPRE2, CATSPER2, MECP2, EIF1B, IFITM2, MATN1-AS1, CNOT3, VWA5A,
C1orf216, GNAQ, PHGDH, GAS5, NAALAD2, THAP2, ZNF461, MACROD1, RALY, SGF29, MUSTN1, MEF2A, ZNF526, SATB2, MIR4469, SSR4, ARL5A, CEP57, ACKR2, TIGD5, TCEANC2, LOC286367, RMP64, ZNF512, MTURN,
AKIRIN2, DNAAF4-CCPG1, LMO4, SNHG32, CDK19, C3orf18, ADAT2, CXorf38, LRIG2, LOC100288162, CATSPERH, IGF2BP1, RAD9B, SEC63, SUMO3, FIZ1, PIM2, UBE2MP1, CCPG1, EPRS1, ARAP3, AKAP8L, CCNB1IP1, SOAT2, SUPT6H,
PRUNE1, RCBTB2, BCORL1, ASB8, ATG9A, SHARPIN, NCKAP1L, AKIRIN1, GCSHP3, RNY5, CLYBL, LYRM9, SMAD6, ZBTB7B, ATG16L2, SCAMP2, IL16, STING1, RHEBL1, KIF9-AS1, CXXC5, MOB1B, ODAD4, LINC00539, TAF12,
INTS11, LONP1, CCDC162P, SLC9B2, CEBPG, PRR4, VPS37B, COG3, PRPF38A, PCF11, ST3GAL4, CATSPER2P1, DCP1A, NDUFAF4, CLK3, YBX1, MR1, NFATC1, MEIS2, PPHLN1, LAMTOR1, RMND5A, RRAGA, LIAS, DPY19L2P3,
ZNF169, IRF2BP2, SCMH1, SHFL, MCF2L2, IGFLR1, ZNF407-AS1, ZFP69, PIK3C3, GUSBP4, RCOR1, RSU1, ZNF783, ZNF605, BEGAIN, ATAD2B, HNRNPA1L2, TIRAP, GABBR1, ERN1, SPATS2, CDIP1, LINC00847, GRAMD1A, ITGAM,
WAS, TRANK1, TSEN15, DCPS, PRR12, ZBTB22, MTHFD1L, TNFRSF25, BTNL9, ADCY10P1, TSSK6, LOC148413, KCNAB2, DCAF13P3, CCDC18, HBS1L, B3GALT6, LINC00339, CPLANE2, USP4, HSPA6, TEX264, RAC2, THUMPD2, ZNF524,
DELE1, VPS13C, LOC100288778, NKPD1, PPP1R15A, ELP3, PCK2, AGAP2, PLEKHA3, NLRC5, TMCO4, LOC643072, CSF1R, PSD4, MBTD1, DISC1, TUBGCP4, CDK3, SELPLG, SNORD38A, SPG11, PBX2, CHD4, ZCCHC8, LINC00921,
ZNF222, INPPL1, SYF2, LTBP1, RANGRF, WDR37, GMFG, DNAH1, CUEDC2, RASSF2, ZNF550, MIR1181, CAPZB, HIPK1, TXK, SAMD13, NPHP3-AS1, ATF3, ADPRM, REPS1, SNHG6, SV2A, ITGA9, TET3, E2F3,
MYC, ZNF518A, TRAPPC9, ISYNA1, ETV6, UBXN8, ACADM, ZNF274, BOLA3-DT, TNS1, SF3A2, TTC9C, IL27RA, MINAR1, PDCD7, CCNY, FLT3LG, LYRM7, TNIK, PDCL3P4, ABHD14A, DPAGT1, LOC730257, TATDN3, CD37,
BMP2K, ST3GAL2, FBXL14, LOC153684, MSL2, GFOD1, PAN3, BCKDHA, RPN1, ZSCAN22, CASC3, GATAD2B, ASPRV1, PACC1, ZNF284, F2R, CAMLG, RRP1B, PRR29, DENND4C, PILRA, GOLGA8A, TRAF3IP3, TMEM86B, GTF3A,
EIF3C, RNF2, MGA, UPF2, CPAP, MDS2, TPT1-AS1, GOLGA8B, CHN2, ZHX1, MIR4258, ACYP2, SNHG17, ETS1, SCLY, MSN, ZNF830, STRN4, SH2D3C, THEMIS2, PGPEP1, C1RL-AS1, HNRNPA3P1, DDOST, CPOX,
PTCH2, TRPC1, SNAPC3, ZNF627, THAP3, LRRK1, FOXJ3, IDUA, RBM20, NMNAT1, TNK2, WDPCP, PARP11, AGO4, RFX7, SPOP, CAP1, PNKD, LSM12, TMED8, MUS81, GTF2H3, ZSCAN26, L3MBTL3, SLC25A38,
MIR4751, GMPPA, SLC9A3, ACSL4, TSPAN9, SLC6A9, CORT, RTN2, PPIH, FBXL17, ACSF3, FBXL15, SAXO4, SLC4A1, VAMP4, SAP18, CEP104, CNTRL, MECR, ZNF589, VPS51, LOC100653137, OVGP1, RSKR, NICN1,
ZFHX2, NBR2, RNPEPL1, GRIK1, CTBS, KLF16, PER2, C8G, GABPB1-IT1, TPT1, ING4, FNTB, LACC1, CPSF1, MEIS1, SEMA3G, BRWD3, LOC100652999, PSPN, SLC30A6, U2AF1L4, TCF12, RNF167, TMC6, ASIC1,
ELOVL7, MAPRE1, CNPPD1, FLOT2, RBP5, SMAP2, VSIG10L, PRDM2, FAU, GABPB1-AS1, RNASEH2B, FMNL1, ACRV1, CDKL3, DGAT1, PAFAH1B2, STT3A, ATP6V0B, CDH23, CTSS, KAZN, BATF3, TUT4, WIPI1, MCFD2,
ACBD6, RFT1, EPB41, LY6E, MLANA, TMOD1, JPH4, SLC25A25-AS1, CAMKMT, SELENBP1, BCAT1, ZNF416, NPL, RPL32P3, PATL2, ZSWIM7, PKD1, PPP6R1, LOC642441, LOC100506753, ATF4, ADAM1A, BLOC1S6, ZP3, MIR635,
MTRFR, POLR3D, SCARNA2, N4BP2L2-IT2, UBE2F-SCLY, MIR186, NORAD, NELFA, POLR1D, LOC100291105, PMS1, TLK2, THSD1P1, KATNA1, GSTM1, SETD2, CHST11, ARAP1-AS2, KMT2A, CELA2B, HEMK1, KCND1, PVT1, NSMCE1, RBM22,
RASGRP3, BMI1, PIK3CA, TRIB1, LRRC56, ORMDL1, ATF5, DOK3, MAGI1, PRR3, IMPDH2, LOC100507071, ASMTL-AS1, MCCD1, AMY2B, ZNF76, ACACB, LOC100507547, WASH3P, CD72, TMEM50A, TRIB2, FBRSL1, ZNF384, ETV5,
MTDH, UQCRFS1, RGS10, FGD3, IL10RB-DT, ACVR2B, RWDD3, RAP1A, TSEN54, NLGN3, MIR3615, LOC642361, MT-TF, TFAP4, OTX1, MBLAC2, USP25, RN7SK, SNHG28, SLC25A33, SELENON, AVEN, PYROXD2, PHACTR2, HDAC10,
ZNF609, TAFAZZIN, ZNF619, ANKLE1, PDIK1L, DRC12, ZFAS1, ETV2, DDX41, WDR7, LOC100506325, CBS, AKNA, DGKQ, NIBAN1, GOSR1, DCAF17, RNPC3, OSBP2, CD164, MNT, LOC100506023, PTPN23, SAMTOR, PLD6,
TEN1-CDK3, TBCEL, GKAP1, MOB3A, MRPL42P5, MAP2K7, PLEKHG4, RPS3, RREB1, TSSK3, LOC100507250, LOC100127974, TPP2, NOSTRIN, FAM219B, NAIF1, PROS1, PRDM11, PLPP6, EMD, ZNF383, SEC31B, APOBEC3D, ST20, ZNF579,
POLR3E, IRAK1, ZNF84, NACA4P, AUP1, IRF2BP1, GGNBP2, PLEKHO2, ST7L, DNAJC9-AS1, STAU2, TRIM28, FCGRT, CCNT1, ENG, UBE4A, RACK1, ZDHHC18, JDP2, MEI1, CORO7-PAM16, REV1, TRAPPC6A, RAB8A, MRPL57,
C10orf88, ZNF777, NUDT3, UQCRHL, TMEM160, TEC, SNRNP27, EPC1, ANP32AP1, UTP14C, TSTD2, ATG4C, ZNF649, CDT1, HS2ST1, SNORD42B, TEKT4P2, COMMD3-BMI1, MIS18A, FBXO46, MGAT3, TACC1, SCAND1, LOC100294145, SART1,
SAP25, FP6628, PPIE, C21orf91-OT1, TMC8, AIFM3, ZHX2, MTF2, GIT1, SMIM3, ZNF784, LOC399815, UPB1, WRN, EAF2, GORASP2, NHLH1, VMAC, NRN1L, SLC25A35, CCDC69, AGPAT4, CHAD, IQCB1, TMOD4,
SNX15, AKAP7, SRRM5, AFG1L, DENND1C, GEMIN8P4, LOC100507395, NIFK, LINC00987, LOC100506990, IKBKG, AHDC1, MIR4641, GADD45A, CMPK1, OXNAD1, SUZ12P1, PSMB9, UBE2J2, BTBD8, DDX39A, PRR5, MEAF6, PPCDC, PCBP2,
TMED5, GTPBP4, SPAST, FURIN, PIP4K2B, EIF2B4, DIPK2A, EVL, STKLD1, C1QTNF3, ZNF385C, LY6G5C, SLC7A5P1, MTERF2, CEP85L
